Organism: Rattus norvegicus
Source: Alliance of Genome Resources disease annotations
Evidence codes: IEA electronic annotation

Associated genes (1):
- Supt16h (SPT16 homolog, facilitates chromatin remodeling subunit): implicated via orthology, IEA based on SUPT16H (Hsa), dre4 (Dme)

Disease: neurodevelopmental disorder with dysmorphic facies and thin corpus callosum
An autosomal dominant intellectual developmental disorder characterized by global developmental delay, impaired intellectual development with poor or absent speech and language, dysmorphic facial features, and corpus callosum abnormalities that has material basis in heterozygous mutation in the SUPT16H gene on chromosome 14q11.2.
Identifier: DOID:0070469
Synonyms: NEDDFAC; SUPT16H-RELATED CONDITION
Parent terms: is a autosomal dominant intellectual developmental disorder; is a Facies; is a Agenesis of Corpus Callosum
